Organism: Rattus norvegicus
Source: miEAA, GO Annotations indirect mature

microRNAs (10):
- rno-miR-132-3p
- rno-miR-21-5p
- rno-miR-216a-5p
- rno-miR-26a-5p
- rno-miR-9a-5p
- rno-miR-144-3p
- rno-miR-212-3p
- rno-miR-21-3p
- rno-miR-26b-5p
- rno-miR-351-5p

microRNA set: negative regulation of excitatory postsynaptic potential (GO:0090394)
